Organism: Mus musculus
Source: miEAA, miRBase Seed family mature

microRNAs (3):
mmu-miR-7030-5p, mmu-miR-7075-5p, mmu-miR-7076-5p

microRNA set: GGGGAGG
